Curated gene-disease associations, Comparative Toxicogenomics Database
Organism: Homo sapiens

Diamond-Blackfan Anemia 7: RPL11 (OMIM 612562)
Diamond-Blackfan Anemia 8: RPS7 (OMIM 612563)
Diamond-Blackfan Anemia 9: RPS10 (OMIM 613308)
Diaphanospondylodysostosis: BMPER (OMIM 608022)
Diaphragmatic Hernia 3: ZFPM2 (OMIM 610187)
Diaphyseal medullary stenosis with malignant fibrous histiocytoma: MTAP (OMIM 112250)
Diarrhea 3, Secretory Sodium, Congenital: SPINT2 (OMIM 270420)
Diarrhea 4, Malabsorptive, Congenital: NEUROG3 (OMIM 610370)
Diarrhea 5, With Tufting Enteropathy, Congenital: EPCAM (OMIM 613217)
Diastrophic dysplasia: SLC26A2 (OMIM 222600)
Dicarboxylicaminoaciduria: SLC1A1 (OMIM 222730)
Diffuse Cerebral Sclerosis of Schilder: POLG (PMID 17923349, 18716558, 20138553)
Diffuse palmoplantar keratoderma, Bothnian type: AQP5 (OMIM 600231)
Diffuse panbronchiolitis: MUCL3 (PMID 22152429)
Digestive System Neoplasms: GHSR (PMID 18064392); TYMS (PMID 18281538)
Digital Arthropathy-Brachydactyly, Familial: TRPV4 (OMIM 606835)
Dihydropyrimidinase Deficiency: DPYS (OMIM 222748)
Dihydropyrimidine Dehydrogenase Deficiency: DPYD (PMID 16151913, 9816193)
Dimauro disease: PGAM2 (OMIM 261670)
Dimethylglycine Dehydrogenase Deficiency: DMGDH (OMIM 605850)
Disease: FBXA-202 (PMID 25204677); PRDX-2 (PMID 25204677)
Disorder of Sex Development, 46,XY: CYP11A1 (PMID 11502818); LHCGR (PMID 19887492, 7719343); NR5A1 (OMIM 612965)
Disruptive, Impulse Control, and Conduct Disorders: DRD2 (PMID 17332411, 19940168, 20671181); DRD3 (PMID 17332411, 19940168, 20671181); FOSB (PMID 18539927)
Distal Myopathies: MYH7 (OMIM 160500); TTN (PMID 12145747)
Distal arthrogryposis type 2B: TNNI2 (OMIM 601680)
Distal myopathy, Nonaka type: GNE (PMID 11916006); SQSTM1 (OMIM 617158)
Diverticulitis: NALF1 (PMID 28585551)
Dog Diseases: COMMD1 (PMID 17919502); DNM1 (PMID 18806795)
Donnai-Barrow syndrome: LRP2 (OMIM 222448)
Donohue Syndrome: INSR (PMID 18411068)
Dosage-sensitive sex reversal: NR0B1 (OMIM 300018)
Double Outlet Right Ventricle: CFC1 (PMID 11799476); GDF1 (PMID 17924340); YES1 (PMID 24478334)
Doyne honeycomb retinal dystrophy: EFEMP1 (OMIM 126600)
Drug Metabolism, Poor, CYP2C19-Related: CYP2C19 (PMID 20435227)
Drug Metabolism, Poor, CYP2D6-Related: CYP2D6 (OMIM 608902)
Drug Overdose: AGT (PMID 8527259); AVP (PMID 11914425)
Dry Eye Syndromes: TGFB1 (PMID 22194977); TGM1 (PMID 16146918)
Duane Retraction Syndrome: CHN1 (OMIM 604356); MAFB (OMIM 617041); SALL4 (PMID 16402211, 30067223)
Dwarfism, Pituitary: POU1F1 (PMID 9392392)
Dyggve-Melchior-Clausen syndrome: DYM (OMIM 223800)
